Organism: Homo sapiens
Source: Human Protein Atlas (part 2 of 2)

Genes, continued:
- ITIH6: (cell type enriched, 21708.4 Intensity)
- ITPR2 (inositol 1,4,5-trisphosphate receptor type 2): (cell type enhanced, 24662268.1 Intensity)
- IYD (iodotyrosine deiodinase): (cell type enhanced, 4752757.5 Intensity)
- KATNAL2: (group enriched, 20970697.3 Intensity)
- KCNJ8: (cell type enhanced, 549412.6 Intensity)
- KCNMB1: (cell type enhanced, 1563939.3 Intensity)
- KHK: (group enriched, 227885072.1 Intensity)
- KLB: (group enriched, 34767.1 Intensity)
- KLF11: (group enriched, 30469.0 Intensity)
- KLHDC10: (group enriched, 2701518.1 Intensity)
- KMO: (group enriched, 16265026.2 Intensity)
- KMT2A: (cell type enriched, 50273485.5 Intensity)
- KRT85: (group enriched, 1431385.9 Intensity)
- KYNU: (group enriched, 38333072.5 Intensity)
- L3HYPDH: (group enriched, 2445130.6 Intensity)
- LARP4: (cell type enhanced, 552967.2 Intensity)
- LDHD: (cell type enhanced, 61967815.8 Intensity)
- LDLR: (cell type enhanced, 2141224.0 Intensity)
- LGALS4 (galectin 4): (cell type enhanced, 54726901.7 Intensity)
- LGR4: (cell type enhanced, 246435.5 Intensity)
- LIPC: (group enriched, 1473797.0 Intensity)
- LONP2: (cell type enhanced, 3271358.1 Intensity)
- LPA: (cell type enriched, 8682006.8 Intensity)
- LPCAT4: (group enriched, 4841253.8 Intensity)
- LRATD2: (group enriched, 11180477.6 Intensity)
- LRRC28: (cell type enhanced, 57408.6 Intensity)
- LSS (lanosterol synthase): (group enriched, 136519860.6 Intensity)
- LYVE1: (group enriched, 159226.2 Intensity)
- MAFB: (cell type enriched, 14235.6 Intensity)
- MAGIX: (cell type enhanced, 631396.2 Intensity)
- MAP3K3: (cell type enhanced, 4189172.4 Intensity)
- MASP1: (cell type enriched, 15716.5 Intensity)
- MASP2: (cell type enhanced, 1399316.4 Intensity)
- MAT1A: (cell type enriched, 529786838.1 Intensity)
- MBL2: (cell type enriched, 15817459.3 Intensity)
- MBNL3: (cell type enriched, 1527940.3 Intensity)
- MCF2: (cell type enriched, 90646.3 Intensity)
- MCL1: (group enriched, 34086.5 Intensity)
- MCRIP2: (cell type enhanced, 407597.4 Intensity)
- MED20: (cell type enhanced, 2467017.1 Intensity)
- METTL2B: (group enriched, 24301.6 Intensity)
- MGST1: (cell type enhanced, 16542954.7 Intensity)
- MGST2: (cell type enhanced, 61231404.1 Intensity)
- MIA2: (cell type enhanced, 32157029.1 Intensity)
- MIEN1 (migration and invasion enhancer 1): (cell type enhanced, 14583939.5 Intensity)
- MIPOL1 (mirror-image polydactyly 1): (group enriched, 85752.8 Intensity)
- MLX: (group enriched, 1526817.8 Intensity)
- MLXIPL: (group enriched, 1047066.8 Intensity)
- MMAB: (cell type enhanced, 43804562.0 Intensity)
- MMACHC: (cell type enhanced, 1844977.0 Intensity)
- MMUT: (cell type enhanced, 294317252.0 Intensity)
- MOCOS (molybdenum cofactor sulfurase): (cell type enriched, 7033231.8 Intensity)
- MPDZ (multiple PDZ domain crumbs cell polarity complex component): (group enriched, 14576951.9 Intensity)
- MPST: (cell type enhanced, 224541692.0 Intensity)
- MSMO1: (cell type enhanced, 2989183.4 Intensity)
- MTARC1: (cell type enhanced, 6798148.1 Intensity)
- MTHFD1: (group enriched, 1077129503.9 Intensity)
- MTHFS: (cell type enhanced, 31943569.7 Intensity)
- MTTP: (cell type enriched, 556825071.9 Intensity)
- MVD: (cell type enhanced, 39133124.8 Intensity)
- MVK: (cell type enhanced, 23382910.2 Intensity)
- MYO7A: (cell type enhanced, 2630795.4 Intensity)
- NADK2: (cell type enriched, 290029872.2 Intensity)
- NAGS: (cell type enriched, 23055965.1 Intensity)
- NAMPT: (cell type enhanced, 57514605.4 Intensity)
- NAPRT: (cell type enhanced, 195221437.0 Intensity)
- NAT2: (cell type enriched, 2371969.7 Intensity)
- NHLRC1: (cell type enriched, 1683563.7 Intensity)
- NIT2: (group enriched, 258224922.4 Intensity)
- NNMT (nicotinamide N-methyltransferase): (cell type enriched, 71071206.5 Intensity)
- NOAZFP: (cell type enhanced, 257282.2 Intensity)
- NOTCH1: (cell type enhanced, 389328.0 Intensity)
- NRBF2: (cell type enhanced, 1570325.0 Intensity)
- NSUN6 (NOP2/Sun RNA methyltransferase 6): (cell type enhanced, 1984710.4 Intensity)
- NSUN7: (cell type enriched, 3170279.0 Intensity)
- NUDT5: (cell type enhanced, 32860435.1 Intensity)
- NUDT7: (cell type enhanced, 440177.8 Intensity)
- ODAD3: (group enriched, 33734945.1 Intensity)
- OGFOD2: (group enriched, 1176545.4 Intensity)
- OIT3: (cell type enriched, 853478.2 Intensity)
- OPLAH: (cell type enhanced, 87477582.3 Intensity)
- OR4C11: (group enriched, 433725.5 Intensity)
- ORMDL3: (group enriched, 828530.1 Intensity)
- OTC: (cell type enriched, 764731102.6 Intensity)
- OTUD7B: (cell type enhanced, 1726125.0 Intensity)
- OXLD1: (cell type enhanced, 1563566.0 Intensity)
- PACSIN3: (group enriched, 24033289.9 Intensity)
- PAH: (group enriched, 234686106.2 Intensity)
- PANK1: (cell type enhanced, 1898435.2 Intensity)
- PAPSS2: (group enriched, 32994508.5 Intensity)
- PAQR9: (group enriched, 96888.9 Intensity)
- PBLD: (group enriched, 238754468.8 Intensity)
- PC (pyruvate carboxylase): (group enriched, 585381310.2 Intensity)
- PCBD1: (cell type enhanced, 87725377.4 Intensity)
- PCK2 (phosphoenolpyruvate carboxykinase 2, mitochondrial): (group enriched, 2149390984.5 Intensity)
- PCSK6: (cell type enriched, 257027.9 Intensity)
- PCTP (phosphatidylcholine transfer protein): (cell type enhanced, 6174842.9 Intensity)
- PCYT2 (phosphate cytidylyltransferase 2, ethanolamine): (cell type enhanced, 58287701.3 Intensity)
- PDE3B: (group enriched, 449589.1 Intensity)
- PDHA2: (group enriched, 331865.8 Intensity)
- PDIA4 (protein disulfide isomerase family A member 4): (group enriched, 455244406.2 Intensity)
- PDIA5: (cell type enhanced, 47717565.9 Intensity)
- PECR: (group enriched, 96396109.8 Intensity)
- PEG10 (paternally expressed 10): (cell type enhanced, 552031.4 Intensity)
- PEX11A: (cell type enriched, 373328.2 Intensity)
- PEX11G: (group enriched, 4732955.9 Intensity)
- PEX13: (group enriched, 219897.8 Intensity)
- PFKFB1: (group enriched, 9286283.2 Intensity)
- PGGHG: (group enriched, 49292.5 Intensity)
- PGM1: (group enriched, 754315665.9 Intensity)
- PGRMC1 (progesterone receptor membrane component 1): (cell type enhanced, 372862967.6 Intensity)
- PHKA2 (phosphorylase kinase regulatory subunit alpha 2): (cell type enhanced, 41425379.0 Intensity)
- PHKB: (group enriched, 51440521.2 Intensity)
- PHKG2: (cell type enhanced, 22737120.9 Intensity)
- PHYH: (group enriched, 47398873.7 Intensity)
- PHYHD1: (cell type enhanced, 19733913.6 Intensity)
- PHYKPL: (group enriched, 28352463.4 Intensity)
- PIGV: (cell type enhanced, 23767.1 Intensity)
- PIGW: (group enriched, 367092.2 Intensity)
- PIK3AP1: (cell type enhanced, 10868526.4 Intensity)
- PIPOX: (group enriched, 141679953.8 Intensity)
- PKLR: (group enriched, 460492121.2 Intensity)
- PLA2G12B: (cell type enriched, 305678.4 Intensity)
- PLCB3: (cell type enhanced, 15350494.8 Intensity)
- PLEK2: (group enriched, 1014266.2 Intensity)
- PLIN1: (cell type enhanced, 5864471.3 Intensity)
- PNPLA3: (cell type enriched, 144847.3 Intensity)
- PNPO: (cell type enhanced, 54788481.1 Intensity)
- POFUT1: (cell type enhanced, 12730716.0 Intensity)
- POLD1: (cell type enhanced, 21398023.9 Intensity)
- POLG2: (cell type enhanced, 25178613.8 Intensity)
- PON1: (cell type enhanced, 48913626.0 Intensity)
- PON3: (cell type enriched, 81510544.8 Intensity)
- POR: (cell type enhanced, 392689609.6 Intensity)
- PPP1R3B: (cell type enriched, 7291.6 Intensity)
- PRG4: (cell type enhanced, 908444.8 Intensity)
- PRKAA1: (cell type enhanced, 76130536.0 Intensity)
- PRKAB2: (cell type enhanced, 14648587.2 Intensity)
- PRMT7: (group enriched, 159342.9 Intensity)
- PROC: (cell type enhanced, 904683.6 Intensity)
- PROX1: (group enriched, 468492.1 Intensity)
- PROZ: (cell type enhanced, 190545.5 Intensity)
- PRPSAP1: (group enriched, 10254175.7 Intensity)
- PRRT1B: (group enriched, 42878.0 Intensity)
- PTGR1: (cell type enhanced, 117628714.2 Intensity)
- PTMS: (group enriched, 2409069.6 Intensity)
- PUS10: (cell type enriched, 8581200.3 Intensity)
- PUS3: (cell type enhanced, 543803.7 Intensity)
- PXMP2 (peroxisomal membrane protein 2): (group enriched, 51480513.4 Intensity)
- PYGL: (cell type enriched, 1228060132.0 Intensity)
- PZP: (group enriched, 1459975.7 Intensity)
- QPRT: (group enriched, 102061575.2 Intensity)
- RAP2C: (cell type enhanced, 3178809.1 Intensity)
- RBKS (ribokinase): (cell type enhanced, 16591740.8 Intensity)
- RDH10: (cell type enhanced, 10088508.8 Intensity)
- RDH16: (cell type enriched, 230450913.2 Intensity)
- RDH5: (cell type enriched, 2676831.3 Intensity)
- RECK: (cell type enhanced, 4231628.6 Intensity)
- REEP6: (cell type enhanced, 112116320.2 Intensity)
- RETSAT (retinol saturase): (group enriched, 13168571.3 Intensity)
- RGN: (cell type enhanced, 78649884.4 Intensity)
- RIDA: (group enriched, 154973598.0 Intensity)
- RIN3: (cell type enhanced, 1146010.1 Intensity)
- RIOK3: (cell type enhanced, 400106.4 Intensity)
- RMDN2 (regulator of microtubule dynamics 2): (cell type enhanced, 77786406.8 Intensity)
- RNF139: (group enriched, 725982.1 Intensity)
- RRBP1: (group enriched, 433242321.3 Intensity)
- RSAD1: (cell type enhanced, 328130.9 Intensity)
- RTP3: (cell type enriched, 456807.8 Intensity)
- S1PR2: (group enriched, 184316.7 Intensity)
- SAR1B: (group enriched, 16489703.1 Intensity)
- SARDH: (group enriched, 427715415.4 Intensity)
- SASS6: (cell type enriched, 625019.2 Intensity)
- SAT2 (spermidine/spermine N1-acetyltransferase family member 2): (group enriched, 12514208.3 Intensity)
- SC5D: (group enriched, 1341154.0 Intensity)
- SCARA3: (group enriched, 149666.4 Intensity)
- SCARB1: (cell type enriched, 11901017.3 Intensity)
- SCD: (cell type enhanced, 7832658.9 Intensity)
- SCLY: (cell type enhanced, 41712126.5 Intensity)
- SCP2: (group enriched, 277824839.3 Intensity)
- SDS: (cell type enriched, 6999998.3 Intensity)
- SEC14L2: (cell type enriched, 174054547.3 Intensity)
- SEC14L4: (cell type enriched, 9783501.1 Intensity)
- SEC16B: (cell type enriched, 8669557.0 Intensity)
- SEC23A: (cell type enhanced, 85661392.0 Intensity)
- SEC24A: (cell type enhanced, 11726985.7 Intensity)
- SEC24D: (group enriched, 10974470.9 Intensity)
- SECISBP2L: (cell type enhanced, 15385085.0 Intensity)
- SELENOI: (group enriched, 209817.0 Intensity)
- SELENOO: (cell type enhanced, 18351704.4 Intensity)
- SEMA4G: (group enriched, 62725.2 Intensity)
- SEPHS2: (group enriched, 13322116.7 Intensity)
- SEPSECS: (cell type enhanced, 15647021.8 Intensity)
- SERPINA11: (group enriched, 1384936.0 Intensity)
- SHARPIN: (cell type enhanced, 4824360.5 Intensity)
- SHMT1: (group enriched, 409593303.1 Intensity)
- SHMT2 (serine hydroxymethyltransferase 2): (cell type enhanced, 388061521.0 Intensity)
- SHPK (sedoheptulokinase): (group enriched, 12221184.5 Intensity)
- SIGLEC9: (cell type enhanced, 99509.4 Intensity)
- SIGMAR1: (cell type enhanced, 3431768.9 Intensity)
- SLC13A5: (cell type enriched, 447971.9 Intensity)
- SLC16A2: (cell type enhanced, 2328503.5 Intensity)
- SLC19A3: (group enriched, 25484.6 Intensity)
- SLC22A1: (cell type enriched, 5494455.0 Intensity)
- SLC22A7: (group enriched, 3109828.6 Intensity)
- SLC22A9 (solute carrier family 22 member 9): (cell type enriched, 3477949.8 Intensity)
- SLC25A10: (cell type enhanced, 72924860.2 Intensity)
- SLC25A13: (cell type enhanced, 312320674.9 Intensity)
- SLC25A15: (cell type enhanced, 6273647.3 Intensity)
- SLC25A16: (cell type enhanced, 777876.0 Intensity)
- SLC25A18: (group enriched, 40754246.4 Intensity)
- SLC25A20: (cell type enhanced, 120504395.7 Intensity)
- SLC25A42: (cell type enhanced, 6064668.5 Intensity)
- SLC26A1: (group enriched, 2728249.2 Intensity)
- SLC27A2 (solute carrier family 27 member 2): (group enriched, 154711428.6 Intensity)
- SLC27A5: (cell type enriched, 403305393.4 Intensity)
- SLC2A10: (group enriched, 194885.3 Intensity)
- SLC2A2: (cell type enriched, 161122939.8 Intensity)
- SLC30A10: (cell type enriched, 999739.4 Intensity)
- SLC35D1: (cell type enriched, 1818459.0 Intensity)
- SLC38A3: (cell type enriched, 7686776.4 Intensity)
- SLC38A4: (cell type enriched, 2949103.5 Intensity)
- SLC39A14: (group enriched, 13988757.9 Intensity)
- SLC39A5: (cell type enhanced, 558573.7 Intensity)
- SLC43A1: (group enriched, 5179642.8 Intensity)
- SLC46A1: (group enriched, 240676.0 Intensity)
- SLC46A3: (group enriched, 966616.4 Intensity)
- SLC66A2: (group enriched, 152521.3 Intensity)
- SLC6A12: (cell type enriched, 1068227.9 Intensity)
- SLCO1A2 (solute carrier organic anion transporter family member 1A2): (cell type enhanced, 6546.8 Intensity)
- SLCO1B1: (cell type enriched, 7312619.7 Intensity)
- SLCO1B3: (cell type enriched, 12040164.1 Intensity)
- SLCO2B1: (group enriched, 3124994.5 Intensity)
- SLX9: (cell type enhanced, 6391502.3 Intensity)
- SMLR1 (small leucine rich protein 1): (cell type enriched, 673837.0 Intensity)
- SMPD1: (group enriched, 1503520.7 Intensity)
- SNUPN: (cell type enhanced, 24110665.0 Intensity)
- SORD: (cell type enhanced, 439522678.0 Intensity)
- SOWAHB: (group enriched, 93102.6 Intensity)
- SOWAHC: (group enriched, 1036835.0 Intensity)
- SPRYD4: (cell type enhanced, 115787599.2 Intensity)
- SQLE: (cell type enriched, 620280.5 Intensity)
- SRD5A2: (cell type enriched, 4795184.5 Intensity)
- SREBF1: (group enriched, 61783.4 Intensity)
- SRPRA: (group enriched, 61303901.8 Intensity)
- ST6GAL1: (group enriched, 3535925.9 Intensity)
- STAP2: (group enriched, 1557084.0 Intensity)
- STARD10: (cell type enhanced, 21473726.0 Intensity)
- STARD5: (group enriched, 1703508.3 Intensity)
- STBD1: (group enriched, 47561427.2 Intensity)
- STEAP3 (STEAP3 metalloreductase): (cell type enhanced, 16450372.1 Intensity)
- STK16 (serine/threonine kinase 16): (cell type enhanced, 512818.8 Intensity)
- SULT1A1: (cell type enriched, 123868559.0 Intensity)
- SULT1A2: (cell type enriched, 3906392.5 Intensity)
- SULT1B1 (sulfotransferase family 1B member 1): (cell type enriched, 18011722.4 Intensity)
- SULT1E1: (cell type enriched, 26858531.7 Intensity)
- SULT2A1: (cell type enriched, 557903544.3 Intensity)
- TAB3: (group enriched, 133458.3 Intensity)
- TAT: (cell type enriched, 17551743.1 Intensity)
- TBX3: (cell type enriched, 1206012.3 Intensity)
- TDO2: (cell type enriched, 984595.4 Intensity)
- TENT4B: (group enriched, 1083593.0 Intensity)
- TEX26: (cell type enriched, 188521.4 Intensity)
- TFR2: (cell type enriched, 17231811.9 Intensity)
- THNSL2: (group enriched, 916266.0 Intensity)
- TICRR (TOPBP1 interacting checkpoint and replication regulator): (cell type enriched, 822857.7 Intensity)
- TIMCC: (cell type enhanced, 556306.1 Intensity)
- TIPE1: (cell type enhanced, 1490346.6 Intensity)
- TKFC (triokinase and FMN cyclase): (group enriched, 805049283.8 Intensity)
- TLCD4: (cell type enhanced, 1652513.3 Intensity)
- TLR10: (group enriched, 485990.6 Intensity)
- TLR3: (cell type enhanced, 30345264.2 Intensity)
- TMBIM6 (transmembrane BAX inhibitor motif containing 6): (cell type enhanced, 4165817.8 Intensity)
- TMEM120A: (group enriched, 294788.6 Intensity)
- TMEM135: (cell type enhanced, 10589840.7 Intensity)
- TMEM176B: (cell type enhanced, 255110.0 Intensity)
- TMEM238: (cell type enhanced, 399728.7 Intensity)
- TMEM41A: (cell type enhanced, 1180651.6 Intensity)
- TMEM53: (cell type enhanced, 1433358.0 Intensity)
- TMEM82: (group enriched, 99746.5 Intensity)
- TMPRSS6 (transmembrane serine protease 6): (cell type enriched, 26392.0 Intensity)
- TMT1A: (cell type enhanced, 52153709.2 Intensity)
- TMT1B: (group enriched, 24820298.8 Intensity)
- TMUB1: (cell type enhanced, 3012352.6 Intensity)
- TPPP2: (cell type enriched, 73730.0 Intensity)
- TST: (group enriched, 896752774.5 Intensity)
- TTC36: (cell type enriched, 16168727.9 Intensity)
- TTC38: (group enriched, 39211408.7 Intensity)
- TTPA: (cell type enriched, 17873697.6 Intensity)
- TTPAL: (cell type enhanced, 5619757.8 Intensity)
- TUBA4B: (group enriched, 56180697.0 Intensity)
- TUBB1: (cell type enhanced, 1365887.4 Intensity)
- TUBE1: (cell type enriched, 544954.2 Intensity)
- TYW5: (group enriched, 4172290.1 Intensity)
- UAP1: (cell type enhanced, 9025989.3 Intensity)
- UBXN8: (cell type enhanced, 65260.6 Intensity)
- UGDH: (cell type enhanced, 737705075.8 Intensity)
- UGP2: (group enriched, 1172313353.2 Intensity)
- UGT1A1: (cell type enriched, 97878494.2 Intensity)
- UGT1A3: (cell type enriched, 6188143.4 Intensity)
- UGT1A4: (cell type enriched, 77972235.3 Intensity)
- UGT1A6: (group enriched, 203700094.3 Intensity)
- UGT2B10: (cell type enriched, 143277130.1 Intensity)
- UGT2B15: (cell type enriched, 207694965.8 Intensity)
- UGT2B17: (cell type enriched, 12483275.7 Intensity)
- UGT2B4: (cell type enriched, 279788076.9 Intensity)
- UGT2B7: (group enriched, 210750178.7 Intensity)
- UNC5CL: (cell type enriched, 72730676.0 Intensity)
- UNC93A (unc-93 homolog A): (group enriched, 170658.0 Intensity)
- UPB1: (group enriched, 208464783.4 Intensity)
- UROC1: (cell type enriched, 125964086.2 Intensity)
- USP33: (cell type enriched, 1468845.6 Intensity)
- VAMP4: (cell type enhanced, 8182639.6 Intensity)
- WASF3 (WASP family member 3): (group enriched, 404523.9 Intensity)
- XDH: (cell type enriched, 99453578.0 Intensity)
- XYLB: (cell type enhanced, 31710534.5 Intensity)
- YY1: (cell type enhanced, 4992644.0 Intensity)
- ZFYVE26 (zinc finger FYVE-type containing 26): (cell type enhanced, 15915058.1 Intensity)
- ZNF35: (cell type enriched, 25294.1 Intensity)
- ZNF823: (group enriched, 2039277.1 Intensity)

Gene class: Elevated expression in Hepatocytes (cell type (protein))
